# DS44

Organism: Homo sapiens
Source: Probes & Drugs

Targets (4):
- CCNK (cyclin K): cellular pActivity 7.44
- CDK12 (cyclin dependent kinase 12): cellular pActivity 7.44
- GSK3-BETA: biochemical pActivity 4.45
- GSK3A (glycogen synthase kinase 3 alpha): biochemical pActivity 4.45
